microRNA set: NONHSAG017162
Species: Homo sapiens
Database: miEAA, NPInter mature

microRNAs (15):
hsa-miR-374c-5p hsa-miR-219a-5p hsa-miR-125b-5p hsa-miR-4319 hsa-miR-3681-3p hsa-miR-5195-3p hsa-miR-1271-3p hsa-miR-324-3p hsa-miR-145-3p hsa-miR-125a-3p hsa-miR-362-5p hsa-miR-138-2-3p hsa-miR-96-5p hsa-miR-144-3p hsa-miR-329-3p
